Organism: Mus musculus
Source: DoRothEA, low-confidence levels D and E
Confidence scale: A (highest, curated) to E (lowest, predicted from motifs or co-expression)

Confidence E, positive mode of regulation (96):
- Niban3 (niban apoptosis regulator 3)
- Ccdc88b (coiled-coil domain containing 88B)
- Tspan32 (tetraspanin 32)
- Ptpn7 (protein tyrosine phosphatase, non-receptor type 7)
- Sppl2b (signal peptide peptidase like 2B)
- Map4k1 (mitogen-activated protein kinase kinase kinase kinase 1)
- Cpa3 (carboxypeptidase A3, mast cell)
- Cd6 (CD6 antigen)
- Vpreb3 (V-set pre-B cell surrogate light chain 3)
- Zap70 (zeta-chain (TCR) associated protein kinase)
- Fcrl5 (Fc receptor-like 5)
- Myo1g (myosin IG)
- Itgax (integrin alpha X)
- Dnah1 (dynein, axonemal, heavy chain 1)
- Inpp5d (inositol polyphosphate-5-phosphatase D)
- Hip1r (huntingtin interacting protein 1 related)
- Gripap1 (GRIP1 associated protein 1)
- Rhoh (ras homolog family member H)
- Traf3ip3 (TRAF3 interacting protein 3)
- Tigit (T cell immunoreceptor with Ig and ITIM domains)
- Rasgrp1 (RAS guanyl releasing protein 1)
- Nfkbid (nuclear factor of kappa light polypeptide gene enhancer in B cells inhibitor, delta)
- Itk (IL2 inducible T cell kinase)
- Ms4a1 (membrane-spanning 4-domains, subfamily A, member 1)
- Il2rg (interleukin 2 receptor, gamma chain)
- H2-Ob (histocompatibility 2, O region beta locus)
- Nup210 (nucleoporin 210)
- Stap1 (signal transducing adaptor family member 1)
- Kcna3 (potassium voltage-gated channel, shaker-related subfamily, member 3)
- Ltk (leukocyte tyrosine kinase)
- Derl3 (Der1-like domain family, member 3)
- Fcrl2 (Fc receptor like 2)
- P2ry10 (purinergic receptor P2Y, G-protein coupled 10)
- Tmc8 (transmembrane channel-like gene family 8)
- Cd22 (CD22 antigen)
- Tmc6 (transmembrane channel-like gene family 6)
- Pnma3 (paraneoplastic antigen MA3)
- Card11 (caspase recruitment domain family, member 11)
- Snx22 (sorting nexin 22)
- Hsh2d (hematopoietic SH2 domain containing)
- Lef1 (lymphoid enhancer binding factor 1)
- Cd244a (CD244 molecule A)
- Eomes (eomesodermin)
- Il21r (interleukin 21 receptor)
- Haghl (hydroxyacylglutathione hydrolase-like)
- Ydjc (YdjC homolog (bacterial))
- Cd52 (CD52 antigen)
- 1700113H08Rik (RIKEN cDNA 1700113H08 gene)
- Sp100 (nuclear antigen Sp100)
- Pou2af1 (POU domain, class 2, associating factor 1)
- Rab44 (RAB44, member RAS oncogene family)
- Ttc12 (tetratricopeptide repeat domain 12)
- Jsrp1 (junctional sarcoplasmic reticulum protein 1)
- Ly9 (lymphocyte antigen 9)
- Tmem156 (transmembrane protein 156)
- Ctla4 (cytotoxic T-lymphocyte-associated protein 4)
- Acap1 (ArfGAP with coiled-coil, ankyrin repeat and PH domains 1)
- Pbx4 (pre B cell leukemia homeobox 4)
- Tnfrsf13b (tumor necrosis factor receptor superfamily, member 13b)
- Tnfrsf13c (tumor necrosis factor receptor superfamily, member 13c)
- Itgb7 (integrin beta 7)
- Phykpl (5-phosphohydroxy-L-lysine phospholyase)
- Trp73 (transformation related protein 73)
- Adam8 (a disintegrin and metallopeptidase domain 8)
- Cnr2 (cannabinoid receptor 2)
- Carmil2 (capping protein regulator and myosin 1 linker 2)
- Tbc1d10c (TBC1 domain family, member 10c)
- Akna (AT-hook transcription factor)
- Zbp1 (Z-DNA binding protein 1)
- Kcnn4 (potassium intermediate/small conductance calcium-activated channel, subfamily N, member 4)
- Mcoln2 (mucolipin 2)
- Klhl6 (kelch-like 6)
- Itgal (integrin alpha L)
- Cd5 (CD5 antigen)
- Dthd1 (death domain containing 1)
- Shisa8 (shisa family member 8)
- Limd2 (LIM domain containing 2)
- Pax5 (paired box 5)
- Stat4 (signal transducer and activator of transcription 4)
- Spib (Spi-B transcription factor (Spi-1/PU.1 related))
- Cd8a (CD8 subunit alpha)
- Rasal3 (RAS protein activator like 3)
- Sla2 (Src-like-adaptor 2)
- Artn (artemin)
- Cd72 (CD72 antigen)
- Cd7 (CD7 antigen)
- Il24 (interleukin 24)
- Cytip (cytohesin 1 interacting protein)
- Septin1 (septin 1)
- Dus2 (dihydrouridine synthase 2)
- Arhgef1 (Rho guanine nucleotide exchange factor 1)
- Cd247 (CD247 antigen)
- Gzmm (granzyme M (lymphocyte met-ase 1))
- Cd19 (CD19 antigen)
- Sh2d2a (SH2 domain containing 2A)
- Mc1r (melanocortin 1 receptor)

Transcription factor: Zbtb32 (zinc finger and BTB domain containing 32)
